# positive regulation of fractalkine production

Organism: Macaca mulatta
Source: Gene Ontology annotations
Aspect: biological process
Evidence codes: IEA electronic annotation

Any process that activates or increases the frequency, rate, or extent of fractalkine production.

Genes annotated directly (1):
- AZU1 (azurocidin 1): involved in, IEA

Identifier: GO:0032724
Synonyms: up regulation of fractalkine production; up-regulation of fractalkine production; upregulation of fractalkine production
Parent terms: is a regulation of fractalkine production; is a positive regulation of chemokine production
Regulates: positively regulates fractalkine production
